Carbon-nitrogen hydrolase
Homo sapiens, Harmonizome dataset InterPro Predicted Protein Domain Annotations

Link: https://www.ebi.ac.uk/interpro/entry/IPR003010
Set type: protein domain
Association: protein-protein domain associations by sequence similarity to domain signatures
Measurement: association by computational motif search

Genes (8):
- NIT2 (nitrilase family member 2)
- VNN3P (vanin 3, pseudogene)
- NIT1 (nitrilase 1)
- NADSYN1 (NAD synthetase 1)
- UPB1 (beta-ureidopropionase 1)
- VNN2 (vanin 2)
- VNN1 (vanin 1)
- BTD (biotinidase)
